Organism: Homo sapiens
Source: Probes & Drugs

Targets (8):
- ALDH1A1 (aldehyde dehydrogenase 1 family member A1): biochemical pActivity 4.4
- ADORA1 (adenosine A1 receptor): biochemical pActivity 6.04
- RORC (RAR related orphan receptor C): biochemical pActivity 4.75
- FFP: biochemical pActivity 4.1
- ADORA3 (adenosine A3 receptor): cellular pActivity 5.68
- RAB9A (RAB9A, member RAS oncogene family): biochemical pActivity 5.6
- L3MBTL1 (L3MBTL histone methyl-lysine binding protein 1): biochemical pActivity 4.7
- ADORA2A (adenosine A2a receptor): biochemical pActivity 5.89

Compound: PD216818
